GO term: amino acid biosynthetic process
Species: Candidozyma auris
Database: Gene Ontology annotations
Description: The chemical reactions and pathways resulting in the formation of amino acids, organic acids containing one or more amino substituents.
Identifier: GO:0008652
Synonyms: amino acid anabolism; amino acid biosynthesis; amino acid formation; amino acid synthesis; cellular amino acid biosynthetic process
Parent terms: is a amino acid metabolic process; is a biosynthetic process
Child terms with annotated genes: L-histidine biosynthetic process (7); L-ornithine biosynthetic process (1); aspartate family amino acid biosynthetic process (23); serine family amino acid biosynthetic process (11); pyruvate family amino acid biosynthetic process (6); glutamate family amino acid biosynthetic process (9); erythrose 4-phosphate/phosphoenolpyruvate family amino acid biosynthetic process (4)
Aspect: biological process
Evidence codes: IEA electronic annotation

Genes annotated directly: acts upstream of or within, IEA (10):
B9J08_002303, B9J08_003217, B9J08_003646, CJI97_000382, CJI97_001846, CJI97_003292, CJI97_003514, CJI97_003721, CJI97_004187, MET6

Further genes annotated to more specific terms (53):
- B9J08_000013
- B9J08_000015
- B9J08_000055
- B9J08_000058
- B9J08_000613
- B9J08_000755
- B9J08_000820
- B9J08_000856
- B9J08_001578
- B9J08_001645
- B9J08_001756
- B9J08_002375
- B9J08_002453
- B9J08_002629
- B9J08_002708
- B9J08_003205
- B9J08_003271
- B9J08_003514
- B9J08_003722
- B9J08_003742
- B9J08_003791
- B9J08_004798
- B9J08_005210
- B9J08_005225
- B9J08_005428
- B9J08_005539
- CJI97_000022
- CJI97_000230
- CJI97_000379
- CJI97_000687
- CJI97_000874
- CJI97_001216
- CJI97_001329
- CJI97_001665
- CJI97_001913
- CJI97_002305
- CJI97_002308
- CJI97_002417
- CJI97_003017
- CJI97_003156
- CJI97_003178
- CJI97_003346
- CJI97_003537
- CJI97_003604
- CJI97_003796
- CJI97_003855
- CJI97_003946
- CJI97_004671
- CJI97_004770
- CJI97_004834
- CJI97_005123
- CJI97_005329
- CJI97_005391
